CLK1
Homo sapiens, Harmonizome dataset PhosphoSitePlus Substrates of Kinases

CDC-like kinase 1. This gene encodes a member of the CDC2-like (or LAMMER) family of dual specificity protein kinases. In the nucleus, the encoded protein phosphorylates serine/arginine-rich proteins involved in pre-mRNA processing, releasing them into the nucleoplasm. The choice of splice sites during pre-mRNA processing may be regulated by the concentration of transacting factors, including serine/arginine rich proteins. Therefore, the encoded protein may play an indirect role in governing splice site selection. Multiple transcript variants encoding different isoforms have been found for this gene. [provided by RefSeq, Jun 2009] (NCBI Entrez Gene Database, 1195)

Link: http://www.ncbi.nlm.nih.gov/gene/1195
Set type: kinase
Association: substrate-kinase associations from low-throughput or high-throughput phosphoproteomics data
Measurement: association by data aggregation

Genes (3):
- PTPN1 (protein tyrosine phosphatase non-receptor type 1)
- ABL1 (ABL proto-oncogene 1, non-receptor tyrosine kinase)
- RBM17 (RNA binding motif protein 17)
